Organism: Schizosaccharomyces pombe
Source: PomBase single-locus phenotype annotations

Genes whose perturbation gives this phenotype (1):
- atf1 (Atf-CREB family transcription factor Atf1): atf1delta (deletion, transcript expression level) PMID:25122751

Phenotype: increased stress response gene antisense RNA level
A cell phenotype observed in the vegetative growth phase of the life cycle in which the amount of small RNA (such as siRNA) derived from antisense transcription of genes that are expressed in response to stress measured in a cell is greater than normal. All stress-responsive genes, or a specific subset of such genes, may be affected.
Identifier: FYPO:0003908
Synonyms: increased level of stress response gene antisense transcripts; increased stress response gene antisense RNA level during vegetative growth; increased stress response gene antisense transcript level
Parent terms: is a increased antisense RNA level
